# shell of VMH

Organism: Mus musculus
Source: Enrichr library Allen Brain Atlas
Set type: genes expressed above or below the brain average in a brain structure
Resource: http://www.brain-map.org/

Up-regulated or higher (301):
Rabl2, Npy1r, Smc5, Accs, Retn, Amigo2, Frzb, Rbbp9, Xpc, Thsd1, Tex28, Ngb, Slc22a13, Mdfi, Ar, Rgs3, Fastkd5, Mlc1, Ralgps2, Vav1, Pdik1l, Gpx3, Me2, Brd1, Avpr1a,
Slamf1, Atg16l2, Ssbp4, Smc1b, Mki67, Ssr3, Tmprss11d, Cetn3, Sdc2, Tmem161b, Baiap2l2, Marco, Oxt, Rpp21, Meox2, Tubg2, Atoh1, Hemgn, Abcc9, Adcyap1, Fcrla, Tnrc6a, Trip4, Sft2d2, Rhbdd2,
Anks6, Magel2, Tbc1d10c, Mlana, Isyna1, Erp29, Disp3, Slc25a32, Peg10, Nipal4, Ap4m1, NAT6, Or4b1, Zfyve19, Vil1, Grhl1, Rab27a, Rnh1, Hdc, Kif17, Lrrc40, Alpk3, Ears2, Gpc3, Ano1,
Spon2, Fbxl12, Slc17a2, C16ORF52, Nxn, Axl, Nlrp5, Il27ra, Nenf, Lox, Nit2, Ccdc15, Klkb1, Phospho2, Erlin2, Mcm4, Myl12b, Clcc1, Pkd1l1, Lars2, Tapbpl, Arr3, Pkp3, Arl10, Esr1,
Gabrq, Nupr1, Eno4, G3bp1, Fbxo8, Rrh, Mael, Plxnc1, Esyt3, Gcnt1, Ddx55, Dlx1, Cfd, Fads1, Plcd1, Ccn4, Mrgprx2, Cybb, Ifit1bl2, Vma22, Kif15, Washc4, Cinp, Ggcx, Castor1,
Pts, Rpl3l, F3, Zfp128, KIAA0895, Crtc3, Vkorc1, Pctp, Cyp26a1, Rsu1, Prpsap1, LOC101929327, Arhgap36, Trim28, C11ORF85, Tmem38b, Cxcl13, Hck, Rnps1, Cpa1, Prpf3, Alox12, Barx2, Tmem107, Nr5a1,
Mtrf1l, Gal, Asb4, Plagl1, Adamts1, Pard6g, Gpc4, Coq8b, Tmem89, Crabp1, Rnf139, Batf3, Tent5a, Setdb2, SERPINA3, Tmem176b, Clrn3, Anapc4, Alkbh3, Pcsk1n, Pcdhb14, Miox, Zscan10, Kprp, C8ORF37,
Pgr, Isl1, Gpr85, Gpr149, Uck2, Colec11, Rnf138, Ripk3, Vps37c, Stat5b, Dync2h1, Kcnmb1, Arpc1b, Cul7, Hyal1, Sigirr, Parp8, Stat3, Pak3, Nlrx1, Poldip3, Csta1, Mageb16, Lamb2, Il13ra1,
Ets2, Fhad1, Or4k1, Top3a, Taf9b, Aimp2, Slc6a6, Pigl, Gpr35, Sgpp1, Zfp64, Smtn, C19ORF47, Pcdhb2, Kcnv2, Prkd3, Frg1, Mtmr10, Baz2b, Pmch, Polr2c, Galr1, Rps7, Glod5, Hacd4,
Otp, Fam53a, Tmem121, Gpr62, Hdac7, Spint2, Cd63, Ccnb1, Insl5, Cav1, Sptlc3, Tmem190, Prkg2, Ghrh, Acp2, Mettl21a, Adcy6, Nipsnap3a, Gna15, Myo1f, Cisd2, Shroom1, Tmem209, Ube2q2, Fcgr2b,
Arl6, C6ORF211, Kiss1r, Nt5dc2, Dnajc16, Mtm1, Avp, Igf2bp1, Trp53rkb, Prpsap2, Mycbp, Tmem176a, Agrp, Hook3, Zfp263, Sdc4, P2ry6, Atg10, Vat1, Ccdc8, Slc5a2, Alox12b, Slc26a8, Dpm3, Slc2a4,
Cdhr2, Islr, Hoxd10, Nudcd2, Oxnad1, Top3b, Itgb5, Pomc, Galnt1, Phtf2, Crybg2, Cbx5, Lgals2, G6pc1, Egf, Crabp2, Dnase2a, Lman1l, Fezf1, Il17b, Mpo, Hes7, Ddx39b, Slc5a11, C12ORF56,
Birc5

Down-regulated or lower (300):
Aars1, Acbd5, Acox3, Acvrl1, Adamts4, Adprhl1, Afap1, Aff3, Akr1e1, Amd1, Anks1, Ano7, Arhgap44, Arhgef3, Art3, Asb10, Asb13, Atp5mc3, Atp5mg, Atp5mk, Bckdhb, Bltp1, C11ORF87, C12ORF5, C15ORF61,
C18ORF32, C18ORF54, C1ORF216, C1ORF27, C1qtnf12, C3ORF17, C4ORF36, Cacng7, Cadps, Ccdc43, Ccdc60, Ccdc91, Ccdc92, Cd207, CDK11A, Cdk16, Cel, Cfap57, Chlsn, Chm, Chst9, Ckm, Cltc, Cog4, Coq9,
Coro6, Cox6a1, Cpeb3, Cplx1, Csnk1a1, Ddx1, Ddx25, Dexi, Diaph3, Dock9, Dync1li2, Eef1akmt2, Efr3a, Ehd3, Eif1ax, Eif2ak1, Elavl2, Epas1, Ercc1, Extl2, Fabp2, Fam131b, Fbxo34, Fbxw7, Fgf5,
Fmr1, Fn3k, Fndc5, Galnt6, Galr3, Gls2, Gpr158, Gspt1, Gtpbp3, Gucy1a2, Haao, Heatr3, Heg1, Hmx2, Hnrnpl, Hoxb5, Hsd17b7, Hspd1, Ier5l, Iffo1, Ift88, Il13, Il17a, Il23r, Inpp5e,
Inpp5j, Ints5, Ipo7, Ipo8, Jmjd6, Jpt2, Kcna1, Kcnab3, Kcnc3, Kcnk1, Kcnk6, Kdm3b, KIAA1522, Klf13, Klhl38, Klhl4, Klrd1, Krt12, Krt222, Lgi2, Lin52, LOC100132146, LOC101928220, Lrig2, Ltb,
Lzts2, Bap1, Map1lc3b, Map3k13, Mapk8, Mbd3, Mdga1, Mecr, Med16, Meis2, Mfap3l, Mgst3, Mindy3, Mllt10, Mob4, Mphosph8, Mphosph9, Mrpl3, Mrpl54, Mrps18a, Mrs2, Mtg1, Mthfs, Mtnr1b, Myo18a,
Mypop, Naa50, Nacc2, Napg, Naxe, Ncapd3, Ncoa1, Ndufv1, Ngrn, Nhlrc1, Nkiras1, Nmnat2, Nprl3, Nrip3, Nrn1, Nup188, Osbp, Oxr1, Panx2, Parp1, Pax5, Pbx2, pc, Pcdha6, Pcdhb3,
Pcdhb6, Pdcd6, Pdhx, Pds5a, Pex5l, Pgp, Pip4k2c, Pisd, Pitrm1, Plekha5, Polr1e, Ppp1cb, Ppp1r1b, Ppp3r2, Ppp5c, Pptc7, Prpf40b, Prrt3, Psmc1, Psme4, Ptpre, Purb, Pygo1, Pygo2, Rab11fip5,
Rab4a, Rai1, Ranbp1, Rassf3, Rassf5, Rbm3, Rcbtb1, Reep1, Rgs6, Rgs7bp, Rhot1, Rnf145, Rpgrip1, Rps19bp1, Sclt1, Scn8a, Scrt1, Sdhd, Sfmbt1, Sfmbt2, Sgf29, Sgk2, Sh3pxd2a, Shroom2, Slc25a13,
Slc25a25, Slc2a1, Slc45a1, Slc6a8, Slc75a1, Smchd1, Sncb, Snx17, Acat2, Sord, Spa17, Sphkap, Spsb3, Srsf4, Ss18l2, St13, St3gal5, St3gal6, Stam, Star, Stk39, Strbp, Stxbp4, Supv3l1, Surf1,
Syt7, Taf1b, Tank, Tbc1d5, Tchhl1, Tff1, Tjp1, Tlcd2, Tlk1, Tlk2, Tmcc1, Tmed5, Tmem25, Tmem98, Tmtc2, Tnks, Togaram1, Tpi1, Tpr, Trim23, Trim37, Trmt2b, Trnp1, Trp53inp2, Tsen15,
Ttc9, Tulp1, Ubash3b, Ube3c, Ube4b, Ugcg, Uggt1, Unc79, Upk1a, UQCRHL, Vax2, Vgll3, Virma, Vps36, Wars1, Wdtc1, Ybx2, Ywhag, Zbtb17, Zbtb42, Zfp526, Zfp91, Zkscan3, ZNF397, Znhit1
